Organism: Saccharomyces cerevisiae S288C
Source: Saccharomyces Genome Database phenotype annotations (part 2 of 2)

Genes whose perturbation gives this phenotype, continued:
- RPS18A: null, systematic mutation set, gadolinium (III) chloride hexahydrate (3.9mM), medium sensitivity; confirmed by serial dilution spot assays on 3.8 mM Gd PMID:37630673
- RPS19B: null, systematic mutation set, gadolinium (III) chloride hexahydrate (3.9mM), medium sensitivity; confirmed by serial dilution spot assays on 3.8 mM Gd PMID:37630673
- RPS1A: null, systematic mutation set, gadolinium (III) chloride hexahydrate (3.9mM), low sensitivity; confirmed by serial dilution spot assays on 3.8 mM Gd PMID:37630673
- RPS1B: null, systematic mutation set, gadolinium (III) chloride hexahydrate (3.9mM), medium sensitivity; confirmed by serial dilution spot assays on 3.8 mM Gd PMID:37630673
- RPS21A: null, systematic mutation set, gadolinium (III) chloride hexahydrate (3.9mM), medium sensitivity; confirmed by serial dilution spot assays on 3.8 mM Gd PMID:37630673
- RPS23A: null, systematic mutation set, gadolinium (III) chloride hexahydrate (3.9mM), low sensitivity; confirmed by serial dilution spot assays on 3.8 mM Gd PMID:37630673
- RPS24A (40S ribosomal protein eS24 RPS24A): null, systematic mutation set, gadolinium (III) chloride hexahydrate (3.9mM), medium sensitivity; confirmed by serial dilution spot assays on 3.8 mM Gd PMID:37630673
- RPS6B: null, systematic mutation set, gadolinium (III) chloride hexahydrate (3.9mM), low sensitivity; confirmed by serial dilution spot assays on 3.8 mM Gd PMID:37630673
- RPS7A: null, systematic mutation set, gadolinium (III) chloride hexahydrate (3.9mM), medium sensitivity; confirmed by serial dilution spot assays on 3.8 mM Gd PMID:37630673
- RPS8A: null, systematic mutation set, gadolinium (III) chloride hexahydrate (3.9mM), low sensitivity; confirmed by serial dilution spot assays on 3.8 mM Gd PMID:37630673
- RSA1: null, systematic mutation set, gadolinium (III) chloride hexahydrate (3.9mM), medium sensitivity; confirmed by serial dilution spot assays on 3.8 mM Gd PMID:37630673
- RSC1: null, systematic mutation set, gadolinium (III) chloride hexahydrate (3.9mM), medium sensitivity; confirmed by serial dilution spot assays on 3.8 mM Gd PMID:37630673
- RSC2: null, systematic mutation set, gadolinium (III) chloride hexahydrate (3.9mM), medium sensitivity; confirmed by serial dilution spot assays on 3.8 mM Gd PMID:37630673
- SAC1: null, systematic mutation set, gadolinium (III) chloride hexahydrate (3.9mM), medium sensitivity; confirmed by serial dilution spot assays on 3.8 mM Gd PMID:37630673
- SAC7: null, systematic mutation set, gadolinium (III) chloride hexahydrate (3.9mM), medium sensitivity; confirmed by serial dilution spot assays on 3.8 mM Gd PMID:37630673
- SER2: null, systematic mutation set, gadolinium (III) chloride hexahydrate (3.9mM), medium sensitivity; confirmed by serial dilution spot assays on 3.8 mM Gd PMID:37630673
- SFP1 (zinc-coordinating transcription factor SFP1): null, systematic mutation set, gadolinium (III) chloride hexahydrate (3.9mM), medium sensitivity; confirmed by serial dilution spot assays on 3.8 mM Gd PMID:37630673
- SIT4: null, systematic mutation set, gadolinium (III) chloride hexahydrate (3.9mM), low sensitivity; confirmed by serial dilution spot assays on 3.8 mM Gd PMID:37630673
- SLT2: null, systematic mutation set, gadolinium (III) chloride hexahydrate (3.9mM), low sensitivity; confirmed by serial dilution spot assays on 3.8 mM Gd PMID:37630673
- SMF1: null, systematic mutation set, gadolinium (III) chloride hexahydrate (3.9mM), medium sensitivity; confirmed by serial dilution spot assays on 3.8 mM Gd PMID:37630673
- SMF2: null, systematic mutation set, gadolinium (III) chloride hexahydrate (3.9mM), low sensitivity; confirmed by serial dilution spot assays on 3.8 mM Gd PMID:37630673
- SRP40: null, systematic mutation set, gadolinium (III) chloride hexahydrate (3.9mM), medium sensitivity; confirmed by serial dilution spot assays on 3.8 mM Gd PMID:37630673
- SSO1: null, systematic mutation set, gadolinium (III) chloride hexahydrate (3.9mM), medium sensitivity; confirmed by serial dilution spot assays on 3.8 mM Gd PMID:37630673
- SSO2 (syntaxin): null, systematic mutation set, gadolinium (III) chloride hexahydrate (3.9mM), medium sensitivity; confirmed by serial dilution spot assays on 3.8 mM Gd PMID:37630673
- SSZ1: null, systematic mutation set, gadolinium (III) chloride hexahydrate (3.9mM), high sensitivity; confirmed by serial dilution spot assays on 3.8 mM Gd PMID:37630673
- STP3: null, systematic mutation set, gadolinium (III) chloride hexahydrate (3.9mM), low sensitivity; confirmed by serial dilution spot assays on 3.8 mM Gd PMID:37630673
- SUR1: null, systematic mutation set, gadolinium (III) chloride hexahydrate (3.9mM), high sensitivity; confirmed by serial dilution spot assays on 3.8 mM Gd PMID:37630673
- TAF14: null, systematic mutation set, gadolinium (III) chloride hexahydrate (3.9mM), medium sensitivity; confirmed by serial dilution spot assays on 3.8 mM Gd PMID:37630673
- TEF4: null, systematic mutation set, gadolinium (III) chloride hexahydrate (3.9mM), medium sensitivity; confirmed by serial dilution spot assays on 3.8 mM Gd PMID:37630673
- TGS1 (RNA methyltransferase): null, systematic mutation set, gadolinium (III) chloride hexahydrate (3.9mM), low sensitivity; confirmed by serial dilution spot assays on 3.8 mM Gd PMID:37630673
- TIF3: null, systematic mutation set, gadolinium (III) chloride hexahydrate (3.9mM), high sensitivity; confirmed by serial dilution spot assays on 3.8 mM Gd PMID:37630673
- TLG2: null, systematic mutation set, gadolinium (III) chloride hexahydrate (3.9mM), medium sensitivity; confirmed by serial dilution spot assays on 3.8 mM Gd PMID:37630673
- TMA23: null, systematic mutation set, gadolinium (III) chloride hexahydrate (3.9mM), medium sensitivity; confirmed by serial dilution spot assays on 3.8 mM Gd PMID:37630673
- TRS85: null, systematic mutation set, gadolinium (III) chloride hexahydrate (3.9mM), medium sensitivity; confirmed by serial dilution spot assays on 3.8 mM Gd PMID:37630673
- UAF30: null, systematic mutation set, gadolinium (III) chloride hexahydrate (3.9mM), low sensitivity; confirmed by serial dilution spot assays on 3.8 mM Gd PMID:37630673
- UBA4: null, systematic mutation set, gadolinium (III) chloride hexahydrate (3.9mM), medium sensitivity; confirmed by serial dilution spot assays on 3.8 mM Gd PMID:37630673
- UME6: null, systematic mutation set, gadolinium (III) chloride hexahydrate (3.9mM), medium sensitivity; confirmed by serial dilution spot assays on 3.8 mM Gd PMID:37630673
- URM1: null, systematic mutation set, gadolinium (III) chloride hexahydrate (3.9mM), medium sensitivity; confirmed by serial dilution spot assays on 3.8 mM Gd PMID:37630673
- VAM3: null, systematic mutation set, gadolinium (III) chloride hexahydrate (3.9mM), medium sensitivity; confirmed by serial dilution spot assays on 3.8 mM Gd PMID:37630673
- VMA1: null, classical genetics, gadolinium (III) chloride hexahydrate (3.8mM), increased sensitivity for mutants knocked out for subunits of the vacuolar membrane ATPase complex t PMID:37630673; null, systematic mutation set, gadolinium (III) chloride hexahydrate (3.9mM), high sensitivity; confirmed by serial dilution spot assays on 3.8 mM Gd PMID:37630673
- VMA13: null, classical genetics, gadolinium (III) chloride hexahydrate (3.8mM), increased sensitivity for mutants knocked out for subunits of the vacuolar membrane ATPase complex t PMID:37630673; null, systematic mutation set, gadolinium (III) chloride hexahydrate (3.9mM), high sensitivity; confirmed by serial dilution spot assays on 3.8 mM Gd PMID:37630673
- VMA16: null, classical genetics, gadolinium (III) chloride hexahydrate (3.8mM), increased sensitivity for mutants knocked out for subunits of the vacuolar membrane ATPase complex t PMID:37630673; null, systematic mutation set, gadolinium (III) chloride hexahydrate (3.9mM), high sensitivity; confirmed by serial dilution spot assays on 3.8 mM Gd PMID:37630673
- VMA2 (H(+)-transporting V1 sector ATPase subunit B): null, classical genetics, gadolinium (III) chloride hexahydrate (3.8mM), increased sensitivity for mutants knocked out for subunits of the vacuolar membrane ATPase complex t PMID:37630673; null, systematic mutation set, gadolinium (III) chloride hexahydrate (3.9mM), medium sensitivity; confirmed by serial dilution spot assays on 3.8 mM Gd PMID:37630673
- VMA21: null, classical genetics, gadolinium (III) chloride hexahydrate (3.8mM), increased sensitivity for mutants knocked out for subunits of the vacuolar membrane ATPase complex t PMID:37630673; null, systematic mutation set, gadolinium (III) chloride hexahydrate (3.9mM), medium sensitivity; confirmed by serial dilution spot assays on 3.8 mM Gd PMID:37630673
- VMA22: null, classical genetics, gadolinium (III) chloride hexahydrate (3.8mM), increased sensitivity for mutants knocked out for subunits of the vacuolar membrane ATPase complex t PMID:37630673; null, systematic mutation set, gadolinium (III) chloride hexahydrate (3.9mM), medium sensitivity; confirmed by serial dilution spot assays on 3.8 mM Gd PMID:37630673
- VMA3: null, classical genetics, gadolinium (III) chloride hexahydrate (3.8mM), increased sensitivity for mutants knocked out for subunits of the vacuolar membrane ATPase complex t PMID:37630673; null, systematic mutation set, gadolinium (III) chloride hexahydrate (3.9mM), medium sensitivity; confirmed by serial dilution spot assays on 3.8 mM Gd PMID:37630673
- VMA4: null, classical genetics, gadolinium (III) chloride hexahydrate (3.8mM), increased sensitivity for mutants knocked out for subunits of the vacuolar membrane ATPase complex t PMID:37630673
- VMA5: null, classical genetics, gadolinium (III) chloride hexahydrate (3.8mM), increased sensitivity for mutants knocked out for subunits of the vacuolar membrane ATPase complex t PMID:37630673; null, systematic mutation set, gadolinium (III) chloride hexahydrate (3.9mM), high sensitivity; confirmed by serial dilution spot assays on 3.8 mM Gd PMID:37630673
- VMA7: null, classical genetics, gadolinium (III) chloride hexahydrate (3.8mM), increased sensitivity for mutants knocked out for subunits of the vacuolar membrane ATPase complex t PMID:37630673; null, systematic mutation set, gadolinium (III) chloride hexahydrate (3.9mM), high sensitivity; confirmed by serial dilution spot assays on 3.8 mM Gd PMID:37630673
- VMA9: null, classical genetics, gadolinium (III) chloride hexahydrate (3.8mM), increased sensitivity for mutants knocked out for subunits of the vacuolar membrane ATPase complex t PMID:37630673; null, systematic mutation set, gadolinium (III) chloride hexahydrate (3.9mM), medium sensitivity; confirmed by serial dilution spot assays on 3.8 mM Gd PMID:37630673
- VPH2: null, systematic mutation set, gadolinium (III) chloride hexahydrate (3.9mM), high sensitivity; confirmed by serial dilution spot assays on 3.8 mM Gd PMID:37630673
- VPS1: null, systematic mutation set, gadolinium (III) chloride hexahydrate (3.9mM), high sensitivity; confirmed by serial dilution spot assays on 3.8 mM Gd PMID:37630673
- VPS16: null, systematic mutation set, gadolinium (III) chloride hexahydrate (3.9mM), medium sensitivity; confirmed by serial dilution spot assays on 3.8 mM Gd PMID:37630673
- VPS30: null, systematic mutation set, gadolinium (III) chloride hexahydrate (3.9mM), medium sensitivity; confirmed by serial dilution spot assays on 3.8 mM Gd PMID:37630673
- VPS33: null, systematic mutation set, gadolinium (III) chloride hexahydrate (3.9mM), medium sensitivity; confirmed by serial dilution spot assays on 3.8 mM Gd PMID:37630673
- VPS34: null, systematic mutation set, gadolinium (III) chloride hexahydrate (3.9mM), high sensitivity; confirmed by serial dilution spot assays on 3.8 mM Gd PMID:37630673
- VPS35 (retromer subunit VPS35): null, systematic mutation set, gadolinium (III) chloride hexahydrate (3.9mM), low sensitivity; confirmed by serial dilution spot assays on 3.8 mM Gd PMID:37630673
- VPS38: null, systematic mutation set, gadolinium (III) chloride hexahydrate (3.9mM), medium sensitivity; confirmed by serial dilution spot assays on 3.8 mM Gd PMID:37630673
- VPS51: null, systematic mutation set, gadolinium (III) chloride hexahydrate (3.9mM), high sensitivity; confirmed by serial dilution spot assays on 3.8 mM Gd PMID:37630673
- VPS52 (Vps52p): null, systematic mutation set, gadolinium (III) chloride hexahydrate (3.9mM), medium sensitivity; confirmed by serial dilution spot assays on 3.8 mM Gd PMID:37630673
- VPS54: null, systematic mutation set, gadolinium (III) chloride hexahydrate (3.9mM), high sensitivity; confirmed by serial dilution spot assays on 3.8 mM Gd PMID:37630673
- VPS61 (Dubious open reading frame; unlikely to encode a functional protein, based on available experimental and comparative sequence data; not conserved in closely related Saccharomyces species; 4% of ORF overlaps the verified gene RGP1; deletion causes a vacuolar protein sorting defect): null, systematic mutation set, gadolinium (III) chloride hexahydrate (3.9mM), medium sensitivity; confirmed by serial dilution spot assays on 3.8 mM Gd PMID:37630673
- VPS63: null, systematic mutation set, gadolinium (III) chloride hexahydrate (3.9mM), medium sensitivity; confirmed by serial dilution spot assays on 3.8 mM Gd PMID:37630673
- VPS65: null, systematic mutation set, gadolinium (III) chloride hexahydrate (3.9mM), medium sensitivity; confirmed by serial dilution spot assays on 3.8 mM Gd PMID:37630673
- VPS74 (Vps74p): null, systematic mutation set, gadolinium (III) chloride hexahydrate (3.9mM), medium sensitivity; confirmed by serial dilution spot assays on 3.8 mM Gd PMID:37630673
- VPS9: null, systematic mutation set, gadolinium (III) chloride hexahydrate (3.9mM), low sensitivity; confirmed by serial dilution spot assays on 3.8 mM Gd PMID:37630673
- YAF9 (YEATS domain-containing protein YAF9): null, systematic mutation set, gadolinium (III) chloride hexahydrate (3.9mM), low sensitivity; confirmed by serial dilution spot assays on 3.8 mM Gd PMID:37630673
- YBL012C: null, systematic mutation set, gadolinium (III) chloride hexahydrate (3.9mM), low sensitivity; confirmed by serial dilution spot assays on 3.8 mM Gd PMID:37630673
- YBR196C-A: null, systematic mutation set, gadolinium (III) chloride hexahydrate (3.9mM), low sensitivity; confirmed by serial dilution spot assays on 3.8 mM Gd PMID:37630673
- YCL007C: null, systematic mutation set, gadolinium (III) chloride hexahydrate (3.9mM), medium sensitivity; confirmed by serial dilution spot assays on 3.8 mM Gd PMID:37630673
- YDR417C: null, systematic mutation set, gadolinium (III) chloride hexahydrate (3.9mM), medium sensitivity; confirmed by serial dilution spot assays on 3.8 mM Gd PMID:37630673
- YDR444W: null, systematic mutation set, gadolinium (III) chloride hexahydrate (3.9mM), high sensitivity; confirmed by serial dilution spot assays on 3.8 mM Gd PMID:37630673
- YDR445C: null, systematic mutation set, gadolinium (III) chloride hexahydrate (3.9mM), high sensitivity; confirmed by serial dilution spot assays on 3.8 mM Gd PMID:37630673
- YEH2: null, systematic mutation set, gadolinium (III) chloride hexahydrate (3.9mM), medium sensitivity; confirmed by serial dilution spot assays on 3.8 mM Gd PMID:37630673
- YGL188C-A (uncharacterized protein): null, systematic mutation set, gadolinium (III) chloride hexahydrate (3.9mM), low sensitivity; confirmed by serial dilution spot assays on 3.8 mM Gd PMID:37630673
- YGR160W: null, systematic mutation set, gadolinium (III) chloride hexahydrate (3.9mM), medium sensitivity; confirmed by serial dilution spot assays on 3.8 mM Gd PMID:37630673
- YJR018W: null, systematic mutation set, gadolinium (III) chloride hexahydrate (3.9mM), low sensitivity; confirmed by serial dilution spot assays on 3.8 mM Gd PMID:37630673
- YKL118W: null, systematic mutation set, gadolinium (III) chloride hexahydrate (3.9mM), medium sensitivity; confirmed by serial dilution spot assays on 3.8 mM Gd PMID:37630673
- YLR374C: null, systematic mutation set, gadolinium (III) chloride hexahydrate (3.9mM), medium sensitivity; confirmed by serial dilution spot assays on 3.8 mM Gd PMID:37630673
- YML057C-A: null, systematic mutation set, gadolinium (III) chloride hexahydrate (3.9mM), medium sensitivity; confirmed by serial dilution spot assays on 3.8 mM Gd PMID:37630673
- YMR242W-A: null, systematic mutation set, gadolinium (III) chloride hexahydrate (3.9mM), low sensitivity; confirmed by serial dilution spot assays on 3.8 mM Gd PMID:37630673
- YOR331C: null, systematic mutation set, gadolinium (III) chloride hexahydrate (3.9mM), low sensitivity; confirmed by serial dilution spot assays on 3.8 mM Gd PMID:37630673
- YPR099C: null, systematic mutation set, gadolinium (III) chloride hexahydrate (3.9mM), low sensitivity; confirmed by serial dilution spot assays on 3.8 mM Gd PMID:37630673
- YPT6: null, systematic mutation set, gadolinium (III) chloride hexahydrate (3.9mM), medium sensitivity; confirmed by serial dilution spot assays on 3.8 mM Gd PMID:37630673

Phenotype: metal resistance: decreased (gadolinium(3+))
Parent terms: is a metal resistance: decreased
